microRNA set: brainstem development (GO:0003360)
Species: Rattus norvegicus
Database: miEAA, GO Annotations indirect mature

microRNAs (2):
- rno-miR-29a-3p
- rno-miR-146a-5p
